# TG(24:1(15Z)/16:1(9Z)/20:2n6)

Organism: Homo sapiens
Source: Harmonizome dataset HMDB Metabolites of Enzymes
Set type: metabolite
Association: protein-metabolite associations by manual literature curation
Measurement: association by literature curation

Genes (34):
- P4HB (prolyl 4-hydroxylase subunit beta)
- LPL (lipoprotein lipase)
- SLC27A1 (solute carrier family 27 member 1)
- APOC3 (apolipoprotein C3)
- APOA4 (apolipoprotein A4)
- APOA1 (apolipoprotein A1)
- PNLIP (pancreatic lipase)
- LIPA (lipase A, lysosomal acid type)
- CPT1A (carnitine palmitoyltransferase 1A)
- MOGAT1 (monoacylglycerol O-acyltransferase 1)
- APOE (apolipoprotein E)
- CEL (carboxyl ester lipase)
- LIPC (lipase C, hepatic type)
- LIPG (lipase G, endothelial type)
- LIPF (lipase F, gastric type)
- DGAT2 (diacylglycerol O-acyltransferase 2)
- PNLIPRP2 (pancreatic lipase related protein 2 (gene/pseudogene))
- PLB1 (phospholipase B1)
- PNLIPRP1 (pancreatic lipase related protein 1)
- CES1 (carboxylesterase 1)
- CPT2 (carnitine palmitoyltransferase 2)
- MOGAT3 (monoacylglycerol O-acyltransferase 3)
- PNPLA4 (patatin like domain 4, phospholipase and triacylglycerol lipase)
- LIPE (lipase E, hormone sensitive type)
- MGLL (monoglyceride lipase)
- CPT1B (carnitine palmitoyltransferase 1B)
- CETP (cholesteryl ester transfer protein)
- MTTP (microsomal triglyceride transfer protein)
- DGAT1 (diacylglycerol O-acyltransferase 1)
- APOA5 (apolipoprotein A5)
- APOB (apolipoprotein B)
- PNPLA3 (patatin like domain 3, 1-acylglycerol-3-phosphate O-acyltransferase)
- CD36 (CD36 molecule (CD36 blood group))
- MOGAT2 (monoacylglycerol O-acyltransferase 2)

Link: http://www.hmdb.ca/metabolites/HMDB52048
